Organism: Homo sapiens
Source: ChEA3 tissue library, all tissues
Content: genes co-expressed with the factor in samples of this tissue

Co-expressed genes (300):
SOCS2, RPL31P52, ETV7, RP11-452J6.2, CD200, ENAM, VPS45, ERG, GSAP, IL3RA, UOX, RP11-1G11.2, FBXO3, SDCCAG8, CLDN5, IRX1, AC083873.4, PRX, GNAQP1, NBDY, IFITM4P, RP1-152L7.5, COX6CP13, ZNF22, ESAM,
RP11-1074O12.1, LPAR6, RP11-366M4.15, GAB1, EIF4EP2, ERP27, IRGM, ILDR2, RP2, ZNF433, CLEC14A, ZNF544, PLSCR1, RP11-329A14.1, CIBAR1P2, SSBP2, GABPB2, RBFA, RHOJ, TEK, PDE6D, LXN, BCL6B, RPS20P4, BDH2P1,
RFX5, PCNX4, AP006285.1, AP006285.2, NACAP2, STX2, SPINK8, CSTF1, DCTN4, RPS6KL1, AC074019.2, CRLF2, RP11-515E23.1, PLVAP, TP53INP1, DGKZP1, RAG2, RP3-391O22.3, FRG1EP, RPSAP3, ZCWPW2, ICOSLG, HLA-DRB2, RPE, WNT9A,
RPL35P4, RPS4Y2, RP11-128B16.5, ARHGEF15, RNF103-CHMP3, RFTN1P1, MSH5-SAPCD1, TMEM52B, RP11-23E10.4, FAM161B, RP11-416L21.2, ETFBKMT, RMND1, RP4-635E18.9, NPAS3, HMGN2P46, CD79B, POU4F1, ZFAND2B, GSG1, MED7, SHE, PRORY, RP11-382D8.5, INKA1,
COQ6, FAM74A4, SHLD2P2, RAG1, H2BC8, PCDHGA8, SPDYE21, ZNF492, STX12, ZNF430, SPDYE2, TCTN2, ACR, STRIP1, SPDYE5, AC093106.4, UBOX5, SMIM20, SUGT1P3, ADAM29, WDR53, XXBAC-BPG248L24.12, ALG14, PSMC1P2, GGNBP1,
PI4KAP1, DCLRE1C, DIPK1B, ARGLU1, SNRPEP7, LINC02210, UBE2Q2P2, SLC46A3, AC156455.2, PEA15, ANXA2P1, PTGIR, RP4-592A1.2, TMEM265, IRX3, RP11-624J6.2, CATIP, SPDYE22P, ODCP, MTND4P30, STIMATE-MUSTN1, SERF1A, HMGN2P40, MRPL50P2, NPM1P51,
SENP8, SLC16A2, ALLC, ABC7-42404400C24.1, ZNF528, NPM1P25, AC016142.1, AC104981.1, AL133335.1, CCDC160, STRC, TRGV3, OSTCP5, CWC15, SPACA7, RP13-130D24.1, RPSAP67, LAT2, ADAMTSL2, SCHIP1, H2BP6, TMEM68, SPDYE16, C1orf56, GPR146,
VEPH1, OLA1P3, HLA-DRB5, RP11-1223D19.2, ACTR3P2, RPL29P28, C17orf75, INGX, VDAC2P3, RP11-82H13.2, TNRC18P2, TTI2, ATP6V0A2, WDSUB1, GIGYF2, PPY2P, CTD-3006G17.2, DNTT, RP11-213G2.3, CTB-1048E9.7, SLC22A10, RP11-33B1.1, CLEC1A, ECSCR, CCDC27,
TEN1, TSC22D1, NUS1P2, CFAP74, DCAKD, RIPK2, KIAA1210, MCHR2, ST13P5, CATSPERB, ZNF141, MRPS14, RAB33B, IFTAP, PLEKHG1, TNRC18P3, DIPK2B, AAMDC, HNRNPA1P43, SAAL1, TSLIG1, AC004953.1, AC013262.1, RP11-365F18.3, HLA-DRB7,
AC007163.1, ATF2, RP11-460G11.2, PPIAP1, H4C15, SANBR, FER1L5, TBP, ZNF568, NTAQ1, HCAR1, RP11-505K9.4, EIF2B4, HMGN2P6, RP11-351I24.3, SEC14L6, LRRC36, AL513523.1, AL513523.2, FGF22, RP3-507I15.1, ATP1A4, VLDLR, GCDH, HLA-DMA,
PDIK1L, AMN1, H2AC15, DLGAP2, CALCRL, XKR9, ATRX, RP11-325P15.2, SNAPIN, AC109829.2, TMEM236, CTD-2547L16.3, AFAP1L1, RP11-244E17.1, TMC3, RGS3, C2orf92, RP11-2I17.1, RP11-318A15.7, RP11-347C12.1, PARD3B, CTC-281F24.3, NPAP1, RPL7P33, EIF4E,
ZCCHC7, ASMTL, LINC00680, AC010287.1, ANKHD1, AC055733.1, GLYATL1P4, RP11-364M6.1, PIGH, RP11-612J15.3, DZANK1, VENTXP4, PTGES3L, RECK, TOX, RHOT1P1, METTL14, EIF4EP5, TAF9B, RP11-648O15.1, NACAP7, RP11-159F24.2, PIP4P1, ZBTB8B, PLA2G4C

Transcription factor: SMAD1 (SMAD family member 1)
